# lysyl-tRNA aminoacylation

Organism: Pseudomonas aeruginosa PAO1
Source: Gene Ontology annotations
Aspect: biological process
Evidence codes: IBA biological aspect of ancestor; IEA electronic annotation

The process of coupling lysine to lysyl-tRNA, catalyzed by lysyl-tRNA synthetase. The lysyl-tRNA synthetase is a class-II synthetase. The activated amino acid is transferred to the 3'-OH group of a lysine-accetping tRNA.

Genes annotated directly (1):
- lysS (lysine--tRNA ligase): involved in, IEA; IBA

Identifier: GO:0006430
Parent terms: is a tRNA aminoacylation for protein translation
